Myosclerosis, Autosomal Recessive
Rattus norvegicus, Rat Genome Database disease ontology annotations

Identifier: DOID:9007626
Synonyms: congenital myosclerosis of Lowenthal; Myopathy, Myosclerotic; MYOSCLEROSIS
Parent terms: is a congenital structural myopathy
Evidence codes: ISO sequence orthology

Genes annotated directly (1):
- Col6a2 (collagen type VI alpha 2 chain): ISO from CTD; ISO from OMIM; ISO from ClinVar PMID:11381124
